Organism: Homo sapiens
Source: Harmonizome dataset Pathway Commons Protein-Protein Interactions
Set type: interacting protein
Association: protein-protein associations from low-throughput or high-throughput protein-protein interaction data
Measurement: association by data aggregation

Genes (33):
TERF1, GTF3C4, CASP8, SRSF9, FKBP9, PNKP, VASP, FADD, TP53, NUBP1, AASDHPPT, TFPT, TERF2IP, PACSIN3, BAX, UBA6, XPNPEP1, SIRPA, TINF2, CSNK2A1, PDCD10, NIF3L1, EHD1, ETNK2, STK39,
POT1, EHD4, GNPDA2, IPO9, FAS, PSMG1, H2AZ1, CASP2

Set: NOL3
nucleolar protein 3 (apoptosis repressor with CARD domain). This gene encodes an anti-apoptotic protein that has been shown to down-regulate the enzyme activities of caspase 2, caspase 8 and tumor protein p53. Multiple transcript variants encoding different isoforms have been found for this gene. [provided by RefSeq, Jun 2010] (NCBI Entrez Gene Database, 8996)
Link: http://www.ncbi.nlm.nih.gov/gene/8996
